Multiple Myeloma
Homo sapiens, Harmonizome dataset DisGeNET Gene-Disease Associations

A bone marrow-based plasma cell neoplasm characterized by a serum monoclonal protein and skeletal destruction with osteolytic lesions, pathological fractures, bone pain, hypercalcemia, and anemia. Clinical variants include non-secretory myeloma, smoldering myeloma, indolent myeloma, and plasma cell leukemia. (WHO, 2001). A myeloma that is located_in the plasma cells in bone marrow.|A malignancy of mature PLASMA CELLS engaging in monoclonal immunoglobulin production. It is characterized by hyperglobulinemia, excess Bence-Jones proteins (free monoclonal IMMUNOGLOBULIN LIGHT CHAINS) in the urine, skeletal destruction, bone pain, and fractures. Other features include ANEMIA; HYPERCALCEMIA; and RENAL INSUFFICIENCY. (Experimental Factor Ontology, EFO_0001378)

Link: https://www.disgenet.org/browser/0/1/0/C0026764
Set type: disease
Association: gene-disease associations curated from genetic association studies
Measurement: genetic association by data aggregation from genome-wide association and other genetic association studies

Genes (1559):
TSHR, SLC38A1, PLK2, ARNT, KL, CD6, VCP, RPS6KA3, GFI1, BSG, DTX3L, PDCD5, CX3CL1, SOX6, IL22, RPIA, GDE1, RPS27, BUB1B, BCL10, TNFRSF6B, NES, IL1A, TENT5D, CYP2D6,
RELN, IL16, TFPI2, LPAR2, MCTS1, CTAG1A, ABCC2, LIN28A, ATF6, SLC7A5, PDCD1LG2, AGFG1, MUC1, JCHAIN, ROR1, KLHL1, RAD51, CRISP2, VWF, UCN, MTOR, STAC3, TNFRSF10D, GNA12, TSC22D3,
MT-CO1, NR0B2, ZNF44, NUPR1, CALM2, TRAF6, LAPTM5, GCLC, AHR, CCNB1, SLC2A9, GFER, TCL1A, BHLHA15, DPP8, SLC30A8, XIAP, SIM2, HAMP, FCER2, LEP, GDF15, CBLL2, CRTC1, CHUK,
CRYZ, IRF4, SEMA6A, KITLG, MAPKAPK2, RRM2, IFI6, SESN2, LRP1, CRTAP, POU2AF1, JAK1, ACVRL1, IL5, B2M, FBLIM1, CALM1, TXNDC15, RNASE2, BLOC1S2, PCNA, POLD1, CCK, PRRT2, KMO,
PTGS1, PSORS1C2, PRIMA1, PIK3R1, PTPRA, ADCYAP1R1, CD22, KLRC1, SLAMF7, TRAT1, FOXP1, LY9, DERL1, MAPK8IP2, RHOV, CPT1C, STIM1, SORL1, XRCC4, LGALS3, NOS2, RTL10, GCG, PRKAR1A, CIB1,
NOTCH1, CD180, BGLAP, GOT2, MFAP1, RASSF1, TLR4, RBPMS, GNLY, UCHL1, FLT3, PPP1R12C, PTP4A3, SOX1, TPO, BRAF, BEST1, RBBP8, CXCL11, CD44, DLK1, WEE1, NUDT1, MBD2, EDNRA,
GRN, SOCS3, PPP1R13L, DDX5, MSTO1, TRIM63, SEMA3A, RBM39, F2, CD46, TPX2, NEK2, VPS4B, ACP5, CLEC12A, BCL2L1, SELL, IL21, NEIL1, MUL1, SOX13, EGLN1, CD1D, NBEA, SKIC2,
RECK, PROM1, BTK, IL6, IAPP, DMD, ABL1, EGR1, LGALS1, SKI, CASP8, ING1, CDKN1B, CASR, PTK2B, IL2RB, MAPK3, RHOH, NSD2, ATF4, PSMA3, IL2RA, SLC40A1, HES5, EVL,
HP, BRS3, TNKS, CEACAM6, ADRA2B, RAG2, LEPR, IGK, RHOU, HSP90AA1, TMED7, PSMD9, ERCC2, IL33R, CARTPT, ZFP82, DCN, BMAL1, ABO, CDC42, PSMB10, WNT3A, MELK, SGSM3, NOTCH3,
KPNA2, IFNG, COX8A, PADI2, GRAMD1B, PRKAA1, ISG20, FOSB, TUG1, CRTC2, PLSCR4, DKK1, GADL1, GSTP1, MMP25, BCR, IL11RA, SLAMF1, SEMA4D, MSX1, HRAS, WWOX, CANX, ALCAM, F10,
SMAD3, WNT5A, ITGA8, PSMB5, SETD2, RAPH1, PIK3CB, IKZF3, NOTCH2, ELL2, TNFSF13B, RAB8A, NAPSA, FOXP2, SGK3, GORASP1, PPP1R16B, APEX1, MTR, CCR2, ZDHHC9, MAST4, LDHA, CDKN2B, ABCB1,
SPG7, SFRP1, PDZK1IP1, MKKS, HDAC1, KDM3A, VEGFA, AGER, GPRC5D, BIRC3, CSF2, FH, FASN, SFRP2, PHF19, F9, RYR1, RRM1, CAV1, SELE, IL17RB, HOMER1, MPG, LDLRAP1, AMBP,
NAT2, CD34, SELP, TP53RK, MYOM2, DCC, EMX2, PIGA, PADI4, PSMD4, SCT, CIT, IL15, CD40, MBTPS1, CD99, CCR7, FLT4, CYP2C8, CYLD, AXL, NR1I2, CDK4, RALGAPB, CAMK2N1,
MS4A1, CTAG2, MTRR, SUPT20H, MRAS, BCL2, MAP3K7, MIB1, MMP28, PIK3CA, DIO1, IFNA1, TIMP3, DUSP8, SEMG1, SOST, SOSTDC1, TSC2, ASXL1, DYNLL1, SIRT6, LTA, CASC3, MAPK7, MPZ,
LBH, ERG, CCL8, VCAN, CASP9, IFNA2, CXCL12, DTNB, DDX4, SND1, SSX2, CHI3L1, JUND, IL1RN, TNFRSF1B, CALCR, SPANXA1, RICTOR, MAPK9, COL18A1, SELENOW, ENPP2, HAS1, PIK3CD, TRPV1,
CD24, GGPS1, PITX2, KMT2D, SERPINE1, SLC45A2, DHDDS, UBA1, CD47, B3GAT1, GPRC5C, BIRC2, IRAK1, PMAIP1, CIC, SSX4, FAS, SOD1, ACKR3, LRPPRC, ADIPOQ, JAG2, DHX40, FGF2, ANOS1,
ITGB7, CABIN1, GARS1, PRKAB1, CACUL1, MAPK1, TNFRSF10A, SLC16A7, APOBEC2, TCF19, TNFSF14, CDK5, PTPRC, EIF4E, PARP14, VDR, VCAM1, HNRNPA1, NCAM1, CDKN2C, TSPAN7, SOD2, FCGR3B, PKD2L1, ZNRD2,
NEDD8, CDK7, NCAPH2, DNMBP, PF4, VHL, MSC, S100A9, NAGLU, ABCC5, HSPA1B, FLII, BCL2A1, CD80, CUL4A, TNFRSF9, HLA-B, BIK, RNF6, RPA1, NAMPT, RASD1, BIRC5, ESR1, DPP4,
TINF2, KDR, ZMYM2, IDH2, TRIM13, GAS6, COMMD3-BMI1, CDC20, CFL1, TEAD1, TCHP, MINPP1, USP1, CNR2, APAF1, TXNRD1, MTDH, NCOA1, RENBP, VSIG4, SULT1A1, GBA1, FGFR1, EEF1A2, CD28,
CD79B, GSTT1, PMEPA1, STK11, ZNF70, ARID1A, GCFC2, MRPL28, RELA, STAT5A, PPARGC1A, MARCHF8, ANP32B, MYD88, ZNF629, PDXP, COLEC10, BCL6, IGF1, G6PD, NXT1, IL2RG, DOT1L, RBBP5, TRPV2,
JAK2, HPGDS, AZIN2, CHEK2, KCNRG, HIC1, ENDOG, LRRC34, KIT, RNF19A, CDY1, ADM, PTN, CYP2B6, BAK1, HSPB3, PTGS2, GDF1, EXT1, FGFR4, HOXB7, SOX11, CXCL13, APOA1, ALK,
COL1A1, CAMKMT, IKBKG, UBE2I, ATP7A, PSMD14, ADK, RACK1, DIABLO, SLC12A9, SGK1, NBN, ALDH1A1, SPDYA, DUSP2, EPHA3, FBXO9, IL17A, KLF4, TRIM25, ASRGL1, XRCC6, INPPL1, NEDD4, TXN,
MAGT1, HLA-DOB, FLT1, SMPD1, MCIDAS, CDK2AP2, THBS2, USP14, RAC1, LOC102724971, CCL7, SF3B1, SPHK2, MAOA, SLC2A11, IGF2, ARR3, KLRC4-KLRK1, TNFRSF10C, ABCB4, PLXNB1, MARCKSL1, CXCR6, ETS1, CARD8,
PTCH1, CDK6, ELAVL2, AREG, FOLR2, TAFAZZIN, PTPN6, CTRL, PDIA2, HMBS, LPAR3, ADRA1A, LTBP3, SUB1, CD81, MICA, CCL5, SKP2, BCL9, FRZB, RPSA, ADCYAP1, VRK1, PCDH10, LIG4,
RTEL1, PRB1, JUN, FASLG, PPT2, DLEC1, CCDC54, PRSS55, SPARC, PSMC6, DCTN4, UBAP2L, PLAUR, MAP3K14, HFE, PAG1, BAX, MMRN1, CD68, LRRC31, ITPRID2, HOXA11, CX3CR1, SMAD5, GRM3,
SEZ6, SET, NANOS3, NLRP3, MALT1, DEPDC1, CYTIP, ALB, CCL4, EIF4A2, PDLIM7, PDCD1, DAPK1, MICB, USP7, PCYT1A, ARK2C, RPL17, HLA-E, MVP, NCR2, ITGB1BP1, CSF1R, IL32, RETN,
EPHX1, GSTK1, ITGB1, IKBKB, ALPP, TNFSF10, HSPA1A, WDR19, HSF1, TNFSF13, HLA-DRB5, WT1, BBC3, ILF2, NCR1, HSPA4, VDAC1, POU5F1, IFNA13, PTPN11, PRKAA2, TRAF3, YBX1, ACTR1A, SLC7A4,
BCL3, CD86, CIITA, ITGAL, MAPK14, RHOBTB2, TSC1, ARHGAP24, SCARA3, HDAC2, UCHL5, PDZK1, EGF, EPHA4, F3, CUX1, CD14, CACNG4, PDCD4, SOAT1, PVR, SMO, FCRL5, BCAR3, NRAS,
OAS3, PIM2, XPO1, TRAF2, CDCA7L, PIK3R2, RFWD3, SP3, LPAR1, ITGA5, DUSP5, SLC26A3, SRI, CASP2, TAS2R38, ANGPTL4, BMI1, RYBP, MMP7, ZNF436, FOXM1, TNIK, POTEF, LGR4, TPP1,
TRPC1, MAFF, GRK6, DCTN6, TRRAP, RAN, RANBP2, ASIC3, NRG3, LIG3, MLH1, TNPO1, TYMP, ACE, NPC1, USP9X, IGH, NR3C1, LPL, GSTM1, CDH2, CD163, CD38, CCDC6, ENO1,
THBD, USP24, SMARCB1, PRMT5, DIMT1, NLRP2, OSM, GJA1, MYEOV, SLC22A2, CRYBG1, TLR10, EIF2A, ORAI1, BNIP3, MMP1, WLS, RNH1, ITGB2, CEACAM1, TBC1D9, RPTOR, SFN, SLC25A21, SLCO6A1,
DDR1, RAD23B, TET2, BTG1, FERMT3, TNFRSF8, ORC4, ACSBG1, PPP3CA, BTRC, RNASEH2C, ITGA4, PCBP4, PON1, MMP15, WAC, SEMA5A, HSPB1, MMP13, SP140, CHP1, SETBP1, GAB1, SMAD2, HSPB2,
PSD4, CTNNB1, XRCC1, WNK1, MYCBP, TERF1, PIM1, TNFRSF17, ANXA5, IL7, BMF, TP53, RGS1, PTHLH, RPL5, SIGLEC1, SPRY2, CTLA4, HES6, ABCB5, MAPK8, PRKN, FGF23, SST, SAT1,
FCAR, RET, LCOR, SYCE1L, MAP2K7, PTEN, SCPEP1, RPAIN, JUNB, ERBB2, ADAM23, ID1, DCLRE1C, ICAM1, LOC102723407, MAP3K10, CTAG1B, YWHAE, COL11A2, USE1, PRDX1, HIRA, F11R, MGST1, FN1,
DNAH11, LAG3, JAG1, HAPLN1, LAMP1, ABCG2, ANGPTL1, LRRIQ4, FOS, STAT1, SP1, CSF3, MAP2K1, AMY1A, SYCP1, ATM, CD276, IBTK, SRGN, ANG, PREX1, OFD1, HLA-DQB1, NBAS, HMGB1,
GABPA, IL21R, SLC3A2, PAEP, SDC1, LIF, CLEC4D, CA13, HOXA1, IDH1, PSME3, NFKBIA, RAP1A, IGLL5, NFKB2, GLMN, IL34, APOB, ADAM17, PRDX5, IL10RA, PRDM1, APC, PBK, ITGB3,
CSNK1A1, NPM1, PRC1, LAMTOR2, CISH, HAS2, TYMS, TOM1, TDG, ULBP2, MPEG1, TIMP2, SIRT1, TNFRSF11B, ZAP70, PSMD2, LAMTOR1, ZNF197, DNMT1, SPHK1, HLA-A, TAP2, IFIH1, EGFR, SCN7A,
KLF9, NCR3, SMARCD3, ARPC5, ACTB, MDM4, ST3GAL6, MAF, ITGAV, DAZAP2, AATF, TELO2, DAPK2, DICER1, TERF2IP, PPP1R1A, SELPLG, ENPP1, PRKCA, BMP6, LGALS9, ALKBH3, NQO1, ABCB6, OGA,
TINAGL1, EZH2, DNMT3A, CD82, ZNF763, RECQL, CD52, AMY1C, CRP, SLC2A4, DEPTOR, MIB2, PSMB9, ERBB3, SSX1, ARF1, ALOX5, AKT3, HOXC10, PML, TTK, ERO1A, KRT81, PARP1, GPR42,
TCL1B, CASP10, SH3GL3, USP15, TNF, RBM45, ANKRD27, OPN1LW, MTA2, SERPINA7, CXCL8, IFNB1, ELF4, COL4A1, HDAC9, CASZ1, CYP2C9, TERT, TNFRSF18, TFRC, CDH12, ATG5, GLIPR1, MET, FOLH1,
KDM6B, PEBP1, CD274, MTSS1, ANKHD1, DKC1, TERF2, ALPI, KLRB1, SMG1, TOP1, CCR5, ARG1, LOC105371045, GLO1, SH3GL1, AIMP2, KRT20, MIP, PSMB4, IFNAR1, TJP1, SF3B6, AURKB, ARMH4,
SQSTM1, CKS1B, SHC3, PSMG1, SYK, NR4A1, DYRK2, ITPRIP, IGF1R, PKM, CD33, UGCG, BAG6, ZHX2, ATN1, MMP24, TENT5C, SLC16A1, BID, PTH, STAT3, EDIL3, IGF2R, CXCL10, SPATA2,
CCND3, MARCKS, STEAP1, STX4, TRIM56, PADI1, SLC26A1, MCL1, SLC35A4, KLF2, ANGPT2, HCK, GTF2H1, IL12RB2, KLRK1, HDAC4, SFRP5, FCGR2A, MAGED4B, ROR2, MLXIP, TFPI, EIF4G2, CRK, FURIN,
PBX3, PSMD10, ANXA2R, ZC3H12A, HGFAC, POLDIP2, RPL17-C18orf32, IL10RB, EVI5, NGF, CALM3, TRIB1, P4HB, BMP2, CTDSP1, MME, IRF8, RB1, BECN1, CDH1, IL18, CCHCR1, FOLR1, KIR3DS1, TCIM,
INPP5D, CD27, GLI1, SRCAP, USP5, CD226, PIKFYVE, HMOX1, MRC1, MAGED4, APRT, INA, FCGR3A, ZNF331, MMP8, IL6R, DLD, TNFAIP3, TBPL1, CDKN2A, DCAF15, TNFRSF11A, LOC105379528, BMPR1A, SHISA8,
NAT1, NCK1, CCNA1, CCR4, POU2F2, PTK2, MAGEC2, TIMP1, SOCS2, CDK1, RNASE3, SKP1, CHEK1, CDK2, PPARG, MPST, HAVCR2, LPP, MPC1, LAIR1, MEFV, CCND1, DCAF1, KLF6, GOPC,
RIOX2, HLA-G, ADAR, RASSF5, TRIP13, RITA1, GBP1, TRIAP1, FGF13, PSME2, RASSF4, CDKN2D, MCAT, BCL2L10, USP9Y, PFN1, CREB1, SERPINA5, RAF1, PFKFB3, CHPT1, SOX8, PSORS1C1, RPP14, SMAD1,
SRSF2, LCN2, FDPS, NOS3, GEM, CXCR5, MPO, CCR1, GPSM1, CD247, IDO1, GLS, CD48, DHCR24, POT1, ANGPT1, SPP1, CXCR3, SLC31A2, ETFA, SAMSN1, BDNF, LYST, MTHFR, PSMC1,
EP300, MMP2, MZB1, PASD1, DHFR, YY1, CTSK, MED24, PCM1, FGF1, TLR3, POLR1G, MMP9, STOML2, RUMY4, FLI1, MUM1, KDM1A, PSMB8, XAF1, FGA, SYT1, IL17D, FSCN1, CDK9,
TTI1, HNF4A, TAPBP, ILK, DAP, PLG, EPS8, ACOXL, ASCC2, CDKN1A, EIF4EBP1, MRE11, CCL2, GLB1, EGLN3, SSX2B, HIF1A, BRCA2, NCOA3, GRAP2, CCR10, CYP1A1, CCNE1, FCGR2B, FZR1,
MTF2, E2F1, GOLT1B, IGFBP4, CDC37, SOCS1, SCO2, LIN28B, MAPKAP1, PAK4, PAX5, ERCC3, PLK1, NUP133, NRSN1, HSPA5, LGALS8, NDP, TPPP2, CREBBP, FGFR3, CYP3A4, ARPC1A, TGFA, STAT5B,
IFI27, EEF1E1, SMUG1, DEK, CCND2, CD40LG, TNFRSF13C, COX5A, ZKSCAN3, CRISPLD2, KRAS, MYNN, TICAM2, NCOR2, CD200, EPAS1, ATRAID, IGL, CD79A, ENC1, CEP70, CCN1, EPOR, IL3, TRPM8,
ATF3, CXCR4, THPO, EPCAM, NR0B1, HGF, GAB2, NFE2L2, AMY1B, P2RX7, PRDX4, CSAG2, MS4A4A, IL23A, CLSTN1, MAFK, IQGAP1, FCGR2C, ANXA1, CMA1, IGFBP7, TNFSF9, MAGEC1, HSP90B1, NOS1,
CCR6, SEZ6L, TNFSF11, USO1, HERPUD1, DCDC2, CCL3, CR2, CBX7, NOG, DLL1, APEX2, BRD4, CLCN5, IRF1, IL23R, MYLIP, FOXD3, STMN1, MDM2, HDAC6, KLF10, AHCY, ING4, PPP1R13B,
HK2, KDM6A, VIM, CASP3, PTTG1, KIF18A, CD9, CPOX, CDC25C, DIO3, RAPGEF5, GRB2, SMARCA5, ITGAX, SNCA, ATXN1, NPPB, UBE2O, SLC25A37, MAP3K8, SPA17, FHIT, MBL2, HDAC3, PLAT,
PAM, HLA-DRB1, HPSE2, RARA, MBD1, NUAK1, MYC, MAP3K5, IL2, S1PR1, PSMB1, PSAP, AURKA, TNFSF8, PROK1, EPO, IKZF1, NR1H2, KREMEN1, AHSA1, KRIT1, NR2F2, CFDP1, PMEL, NTF3,
XRCC5, TGFB1, FCGRT, CD83, CEP120, THBS1, CIP2A, GAPDH, ULK4, CBFA2T2, CRBN, RUNX2, DDIT4, SOX4, TMSB4X, MIF, STUB1, EDN1, SIRT3, MITF, FOXP3, KLHL27, GATA1, RCBTB2, AGO2,
RCHY1, AICDA, ZNF569, IL10, ETV7, BCHE, TYRO3, FUT1, DDIT3, SPZ1, PRAME, PDC, CD70, SSTR4, BCL2L11, BST2, MOK, NFKB1, TMED7-TICAM2, SLC16A4, HNF1A, RAD50, ERN1, IL4, ODC1,
HSPA8, MAGEA1, IL27, IL11, APOBEC3B, PTBP1, KDM5B, CD74, CD19, CSAG3, EPHB2, LAMA5, ATR, PSMA6, RUNX3, CARM1, PRKCB, IL6ST, HMMR, PABPC1, SMR3B, CCN2, ADA2, IGFBP2, CXADR,
MKNK1, MYDGF, ANXA2, ATAD1, H2AX, CDKN3, NSD3, RPS27A, SPANXA2, MT-CO2, ZNF501, ARFRP1, HES1, IDUA, TACC3, UBE2T, ABCC1, DIS3, SOX2, ZMYND11, NR1I3, SLC5A5, SLC16A3, RIPK1, RABGEF1,
CCL20, ARHGEF7, IL13, EZH1, KHDRBS1, REG1A, PDPK1, DNER, TNFRSF13B, BACH2, SLC2A8, CFLAR, SART3, PIK3CG, UBE2G1, ACVR2A, AKT2, EDNRB, RUNX1, PMP22, MGMT, CHD1L, ZUP1, CCL27, CYP1B1,
AKT1, SLC2A12, DLC1, SLC2A6, CEP20, GEMIN4, MEIS2, RMC1, NUP62, TNFRSF10B, MAX, MAFB, MUC4, DNASE1, PDK1, CEBPA, GZMB, CIAPIN1, HPSE, TP73, EIF4G1, KMT2A, DDB1, TIMM8A, PAFAH1B1,
LILRB1, ADAMTS9, IL1B, CYP2C19, LONP1, CIB3, A2ML1, XBP1, MSH3
